regulation of leukocyte tethering or rolling
Homo sapiens, Gene Ontology annotations

Any process that modulates the frequency, rate or extent of leukocyte tethering or rolling.

Identifier: GO:1903236
Parent terms: is a regulation of cellular extravasation; is a regulation of leukocyte adhesion to vascular endothelial cell
Regulates: regulates leukocyte tethering or rolling
Child terms with annotated genes: negative regulation of leukocyte tethering or rolling (4); positive regulation of leukocyte tethering or rolling (10)
Aspect: biological process
Evidence codes: IMP mutant phenotype

Genes annotated directly (2):
- FUT7 (fucosyltransferase 7): involved in, IMP PMID:23192350
- FUT9 (fucosyltransferase 9): involved in, IMP PMID:23192350

Further genes annotated to more specific terms (13):
- CCL21 (C-C motif chemokine ligand 21)
- CCL25 (C-C motif chemokine ligand 25)
- CCL28 (C-C motif chemokine ligand 28)
- CHST2 (carbohydrate sulfotransferase 2)
- CHST4 (carbohydrate sulfotransferase 4)
- CXCL12 (C-X-C motif chemokine ligand 12)
- ELANE (elastase, neutrophil expressed)
- FUT4 (fucosyltransferase 4)
- GCNT1 (glucosaminyl (N-acetyl) transferase 1)
- ITGA4 (integrin subunit alpha 4)
- SELE (selectin E)
- SELP (selectin P)
- ST3GAL4 (ST3 beta-galactoside alpha-2,3-sialyltransferase 4)
